Organism: Caenorhabditis briggsae
Source: WormBase anatomy annotations

Genes expressed here (1):
- Cbr-catp-1 (Protein CBR-CATP-1): WBPaper00029059

Structure: hyp8
Tail ventral hypodermis, 8th hypodermis cell
Identifier: WBbt:0004381
Parent terms: is a hypodermal cell; part of tail hypodermis
